Haloferax volcanii DSM 14919: curated Gene Ontology annotations
Source: UniProt-GOA
Evidence codes: EXP inferred from experiment

beta-galactosidase activity (molecular function, GO:0004565)
- bgaH (Beta-galactosidase BgaH): enables, EXP PMID:9048905; enables, EXP PMID:10760168
